Organism: Danio rerio
Source: Gene Ontology annotations
Aspect: biological process
Evidence codes: IMP mutant phenotype

Genes annotated directly (2):
- bdh2 (3-hydroxybutyrate dehydrogenase 2): involved in, IMP PMID:20550936
- flvcr1: acts upstream of or within, IMP PMID:25795718

Further genes annotated to more specific terms (17):
iba57, isca1, hmox1b, cox15, alas2, ppox, slc25a39, tmem14ca, hmbsa, cox10, urod, hmox1a, hmox2b, slc22a5, atp5if1b, atp5if1a, hmbsb

GO term: heme metabolic process
The chemical reactions and pathways involving heme, any compound of iron complexed in a porphyrin (tetrapyrrole) ring.
Identifier: GO:0042168
Synonyms: haem metabolic process; haem metabolism; heme metabolism
Parent terms: is a porphyrin-containing compound metabolic process; is a pigment metabolic process
Child terms with annotated genes: heme biosynthetic process (15); heme oxidation (3); heme catabolic process (2)
